Organism: Homo sapiens
Source: miEAA, miRTarBase mature

microRNAs (18):
hsa-let-7a-5p, hsa-miR-296-3p, hsa-miR-93-5p, hsa-miR-196b-5p, hsa-miR-423-5p, hsa-miR-615-3p, hsa-miR-186-5p, hsa-miR-181d-5p, hsa-let-7c-5p, hsa-miR-181b-5p, hsa-let-7b-5p, hsa-miR-200c-3p, hsa-miR-1908-5p, hsa-miR-20a-5p, hsa-miR-744-5p, hsa-miR-196a-5p, hsa-let-7e-5p, hsa-miR-17-5p

microRNA set: ATP6
